Gene set: GOBP_PARANODAL_JUNCTION_ASSEMBLY
Species: Homo sapiens
Database: MSigDB 2026.2.Hs, GO biological process
Description: paranodal junction assembly
Exact source: GO:0030913

Members (5):
UGT8, CD9, CNTNAP1, ANK2, EPB41L3
